Compounds and their targets, Probes & Drugs
Organism: Homo sapiens
Each line gives the genes, then the name.

EGFR (covalent; biochemical pActivity 6.99) -> PD136919
EGFR (covalent; biochemical pActivity 6.9; cellular pActivity 6.04) -> PD137591
EGFR (covalent; biochemical pActivity 7.0) -> PD136907
EGFR (covalent; biochemical pActivity 7.0) -> PD137587
EGFR (covalent; biochemical pActivity 7.0); BTK (cellular pActivity 7.5) -> PD168186
EGFR (covalent; biochemical pActivity 7.01) -> PD136691
EGFR (covalent; biochemical pActivity 7.01; cellular pActivity 5.64) -> PD135427
EGFR (covalent; biochemical pActivity 7.01; cellular pActivity 5.98) -> PD137025
EGFR (covalent; biochemical pActivity 7.01; cellular pActivity 7.46); ERBB2 (covalent; biochemical pActivity 6.56; cellular pActivity 6.56); ERBB4 (covalent; biochemical pActivity 7.39; cellular pActivity 7.39) -> PD137117
EGFR (covalent; biochemical pActivity 7.02); ERBB2 (cellular pActivity 7.02) -> PD168215
EGFR (covalent; biochemical pActivity 7.02; cellular pActivity 6.44) -> PD137613
EGFR (covalent; biochemical pActivity 7.04) -> PD136889
EGFR (covalent; biochemical pActivity 7.04; cellular pActivity 6.3) -> PD137611
EGFR (covalent; biochemical pActivity 7.05) -> PD136103
EGFR (covalent; biochemical pActivity 7.05) -> PD136113
EGFR (covalent; biochemical pActivity 7.05); ERBB2 (covalent; biochemical pActivity 5.85) -> PD084690
EGFR (covalent; biochemical pActivity 7.07) -> PD224832
EGFR (covalent; biochemical pActivity 7.07); ERBB2 (covalent; biochemical pActivity 6.13) -> PD134737
EGFR (covalent; biochemical pActivity 7.07; cellular pActivity 6.7) -> PD137184
EGFR (covalent; biochemical pActivity 7.07; cellular pActivity 7.07) -> PD139290
EGFR (covalent; biochemical pActivity 7.08); ERBB2 (cellular pActivity 7.08); SRC (inhibitor; covalent) -> PD168208
EGFR (covalent; biochemical pActivity 7.09); ERBB2 (biochemical pActivity 7.4) -> PD139997
EGFR (covalent; biochemical pActivity 7.09); ERBB2 (covalent; biochemical pActivity 7.6) -> PD136033
EGFR (covalent; biochemical pActivity 7.09; cellular pActivity 6.75); ERBB2 (covalent; biochemical pActivity 6.54; cellular pActivity 6.54); ERBB4 (covalent; biochemical pActivity 7.54; cellular pActivity 7.54) -> PD137120
EGFR (covalent; biochemical pActivity 7.09; cellular pActivity 6.78) -> PD138800
EGFR (covalent; biochemical pActivity 7.0; cellular pActivity 6.25) -> PD136998
EGFR (covalent; biochemical pActivity 7.0; cellular pActivity 6.39) -> PD136997
EGFR (covalent; biochemical pActivity 7.1) -> PD136095
EGFR (covalent; biochemical pActivity 7.1) -> PD168174
EGFR (covalent; biochemical pActivity 7.12) -> PD168185
EGFR (covalent; biochemical pActivity 7.12); ERBB2 (covalent; biochemical pActivity 7.05) -> PD136010
EGFR (covalent; biochemical pActivity 7.12); MKK7 (covalent; biochemical pActivity 7.46); MAP2K7 (inhibitor; covalent) -> PD137460
EGFR (covalent; biochemical pActivity 7.14) -> PD136911
EGFR (covalent; biochemical pActivity 7.14; cellular pActivity 7.14) -> PD138744
EGFR (covalent; biochemical pActivity 7.14; cellular pActivity 7.14) -> PD235255
EGFR (covalent; biochemical pActivity 7.14; cellular pActivity 7.82) -> PD138657
EGFR (covalent; biochemical pActivity 7.16; cellular pActivity 5.96) -> PD137288
EGFR (covalent; biochemical pActivity 7.16; cellular pActivity 7.5); ERBB2 (covalent; biochemical pActivity 6.76; cellular pActivity 6.76); ERBB4 (covalent; biochemical pActivity 7.74; cellular pActivity 7.75) -> PD137275
EGFR (covalent; biochemical pActivity 7.17); ERBB2 (covalent; biochemical pActivity 5.8) -> PD084406
EGFR (covalent; biochemical pActivity 7.17); ERBB2 (covalent; biochemical pActivity 6.74) -> PD135739
